# joint laxity, short stature, and myopia

Organism: Mus musculus
Source: Alliance of Genome Resources disease annotations
Evidence codes: IEA electronic annotation

A syndrome characterized by joint laxity, short stature, and severe myopia with prominent eyes that has material basis in homozygous mutation in the GZF1 gene on chromosome 20p11.

Associated genes (1):
- Gzf1 (GDNF-inducible zinc finger protein 1): implicated via orthology, IEA based on GZF1 (Hsa)

Identifier: DOID:0070748
Synonyms: GZF1-related condition; JLSM
Parent terms: is a autosomal recessive disease; is a myopia; is a syndrome; is a Joint Instability; is a Multiple Abnormalities; is a Dwarfism
